# protein linear polyubiquitination

Organism: Xenopus tropicalis
Source: Gene Ontology annotations
Aspect: biological process
Evidence codes: IBA biological aspect of ancestor

A protein ubiquitination process in which a linear polymer of ubiquitin, formed by the amino-terminal methionine (M1) of one ubiquitin molecule and by the carboxy-terminal glycine (G76) of the next, is added to a protein.

Genes annotated directly (2):
- rbck1 (RanBP-type and C3HC4-type zinc finger containing 1): involved in, IBA
- rnf31 (ring finger protein 31): involved in, IBA

Identifier: GO:0097039
Parent terms: is a protein polyubiquitination
